Organism: Homo sapiens
Source: Harmonizome dataset HMDB Metabolites of Enzymes
Set type: metabolite
Association: protein-metabolite associations by manual literature curation
Measurement: association by literature curation

Genes (34):
- APOA5 (apolipoprotein A5)
- MOGAT1 (monoacylglycerol O-acyltransferase 1)
- CD36 (CD36 molecule (CD36 blood group))
- SLC27A1 (solute carrier family 27 member 1)
- CETP (cholesteryl ester transfer protein)
- LIPC (lipase C, hepatic type)
- APOB (apolipoprotein B)
- PNLIPRP1 (pancreatic lipase related protein 1)
- PNLIPRP2 (pancreatic lipase related protein 2 (gene/pseudogene))
- CPT2 (carnitine palmitoyltransferase 2)
- MOGAT3 (monoacylglycerol O-acyltransferase 3)
- APOA4 (apolipoprotein A4)
- APOC3 (apolipoprotein C3)
- APOA1 (apolipoprotein A1)
- P4HB (prolyl 4-hydroxylase subunit beta)
- LIPG (lipase G, endothelial type)
- PNLIP (pancreatic lipase)
- MOGAT2 (monoacylglycerol O-acyltransferase 2)
- PNPLA3 (patatin like domain 3, 1-acylglycerol-3-phosphate O-acyltransferase)
- LIPF (lipase F, gastric type)
- MGLL (monoglyceride lipase)
- LIPE (lipase E, hormone sensitive type)
- CEL (carboxyl ester lipase)
- CPT1B (carnitine palmitoyltransferase 1B)
- PLB1 (phospholipase B1)
- APOE (apolipoprotein E)
- CES1 (carboxylesterase 1)
- LPL (lipoprotein lipase)
- LIPA (lipase A, lysosomal acid type)
- MTTP (microsomal triglyceride transfer protein)
- DGAT1 (diacylglycerol O-acyltransferase 1)
- DGAT2 (diacylglycerol O-acyltransferase 2)
- PNPLA4 (patatin like domain 4, phospholipase and triacylglycerol lipase)
- CPT1A (carnitine palmitoyltransferase 1A)

Set: TG(14:1(9Z)/20:1(11Z)/20:4(8Z,11Z,14Z,17Z))
Link: http://www.hmdb.ca/metabolites/HMDB47995
